GO term: xenophagy
Species: Danio rerio
Database: Gene Ontology annotations
Description: The selective degradation of intracellular pathogen or some part of an intracellular pathogen (e.g. viral capsid) by macroautophagy.
Identifier: GO:0098792
Parent terms: is a macroautophagy; part of defense response to other organism
Aspect: biological process
Evidence codes: ISS sequence or structural similarity

Genes annotated directly (1):
- rnf213a (ring finger protein 213a): involved in, ISS
